Organism: Rattus norvegicus
Source: Alliance of Genome Resources disease annotations
Evidence codes: IEA electronic annotation

Associated genes (4):
- Mmachc (metabolism of cobalamin associated C): implicated via orthology, IEA based on MMACHC (Hsa), Mmachc (Mmu), mmachc (Dre)
- Prdx1 (peroxiredoxin 1): implicated via orthology, IEA based on PRDX1 (Hsa)
- Prdx1l1 (peroxiredoxin 1-like 1): implicated via orthology, IEA based on PRDX1 (Hsa)
- Thap11 (THAP domain containing 11): implicated via orthology, IEA based on Thap11 (Mmu)

Disease: methylmalonic aciduria and homocystinuria type cblC
A methylmalonic acidemia that has material basis in deficiency in synthesis of both AdoCbl and MeCbl (cblC) and is characterized by decreased levels of the coenzymes adenosylcobalamin (AdoCbl) and methylcobalamin (MeCbl), which results in decreased activity of the respective enzymes methylmalonyl-CoA mutase.
Identifier: DOID:0050715
Synonyms: cobalamin C deficiency; COBALAMIN C DISEASE; cobalamin-C methylmalonic acidemia and homocystinuria; MAHCC; methylmalonic acidemia and homocystinuria, cblC type; methylmalonic aciduria and homocystinuria, vitamin B12-responsive
Parent terms: is a vitamin B12 deficiency; is a digenic disease; is a Methylmalonic Aciduria and Homocystinuria
